GO term: polyamine biosynthetic process
Species: Candidozyma auris
Database: Gene Ontology annotations
Description: The chemical reactions and pathways resulting in the formation of polyamines, any organic compound containing two or more amino groups.
Identifier: GO:0006596
Synonyms: polyamine anabolism; polyamine biosynthesis; polyamine formation; polyamine synthesis
Parent terms: is a polyamine metabolic process; is a biogenic amine biosynthetic process
Child terms with annotated genes: spermine biosynthetic process (1); spermidine biosynthetic process (1)
Aspect: biological process
Evidence codes: IEA electronic annotation

Genes annotated directly (2):
- B9J08_004949: acts upstream of or within, IEA
- CJI97_005033: acts upstream of or within, IEA

Further genes annotated to more specific terms (1):
CJI97_000433
